Organism: Xenopus laevis
Source: Alliance of Genome Resources disease annotations
Evidence codes: IEA electronic annotation

Associated genes (2):
- coq6.L (coenzyme Q6 monooxygenase L homeolog): implicated via orthology, IEA based on COQ6 (Hsa)
- coq6.S (coenzyme Q6 monooxygenase S homeolog): implicated via orthology, IEA based on COQ6 (Hsa)

Disease: primary coenzyme Q10 deficiency 6
A primary coenzyme Q10 deficiency that has material basis in an autosomal recessive mutation of the COQ6 gene on chromosome 14q24.3.
Identifier: DOID:0070243
Synonyms: COQ10D6; COQ6-RELATED CONDITION; familial steroid-resistant nephrotic syndrome with sensorineural deafness
Parent terms: is a coenzyme Q10 deficiency disease
